Organism: Mus musculus
Source: miEAA, GO Annotations indirect mature

microRNAs (23):
- mmu-miR-186-5p
- mmu-miR-340-5p
- mmu-miR-3969
- mmu-miR-146a-5p
- mmu-miR-324-3p
- mmu-miR-499-5p
- mmu-miR-764-3p
- mmu-let-7b-5p
- mmu-miR-181a-5p
- mmu-miR-17-5p
- mmu-miR-3090-3p
- mmu-miR-361-5p
- mmu-miR-190a-5p
- mmu-miR-9-5p
- mmu-miR-140-5p
- mmu-miR-503-5p
- mmu-miR-26a-5p
- mmu-miR-759
- mmu-miR-1933-3p
- mmu-miR-136-5p
- mmu-miR-134-5p
- mmu-miR-664-3p
- mmu-miR-30e-5p

microRNA set: calcineurin-mediated signaling (GO:0097720)
